# positive regulation of lyase activity

Organism: Homo sapiens
Source: Harmonizome dataset GO Biological Process Annotations 2025
Set type: biological process
Association: gene-biological process associations from curated gene annotations
Measurement: association by literature curation

Any process that activates or increases the frequency, rate or extent of lyase activity, the catalysis of the cleavage of C-C, C-O, C-N and other bonds by other means than by hydrolysis or oxidation, or conversely adding a group to a double bond. (Gene Ontology, GO_0051349)

Genes (9):
- CACNA1C (calcium voltage-gated channel subunit alpha1 C)
- CACNA1D (calcium voltage-gated channel subunit alpha1 D)
- DRD5 (dopamine receptor D5)
- FTMT (ferritin mitochondrial)
- FXN (frataxin)
- GUCA1ANB-GUCA1A (GUCA1ANB-GUCA1A readthrough)
- NANOS3 (nanos C2HC-type zinc finger 3)
- ORAI1 (ORAI calcium release-activated calcium modulator 1)
- STIM1 (stromal interaction molecule 1)

Link: http://amigo.geneontology.org/amigo/term/GO:0051349
